Organism: Homo sapiens
Source: Harmonizome dataset HMDB Metabolites of Enzymes
Set type: metabolite
Association: protein-metabolite associations by manual literature curation
Measurement: association by literature curation

Genes (34):
- APOA1 (apolipoprotein A1)
- APOA4 (apolipoprotein A4)
- APOA5 (apolipoprotein A5)
- APOB (apolipoprotein B)
- APOC3 (apolipoprotein C3)
- APOE (apolipoprotein E)
- CD36 (CD36 molecule (CD36 blood group))
- CEL (carboxyl ester lipase)
- CES1 (carboxylesterase 1)
- CETP (cholesteryl ester transfer protein)
- CPT1A (carnitine palmitoyltransferase 1A)
- CPT1B (carnitine palmitoyltransferase 1B)
- CPT2 (carnitine palmitoyltransferase 2)
- DGAT1 (diacylglycerol O-acyltransferase 1)
- DGAT2 (diacylglycerol O-acyltransferase 2)
- LIPA (lipase A, lysosomal acid type)
- LIPC (lipase C, hepatic type)
- LIPE (lipase E, hormone sensitive type)
- LIPF (lipase F, gastric type)
- LIPG (lipase G, endothelial type)
- LPL (lipoprotein lipase)
- MGLL (monoglyceride lipase)
- MOGAT1 (monoacylglycerol O-acyltransferase 1)
- MOGAT2 (monoacylglycerol O-acyltransferase 2)
- MOGAT3 (monoacylglycerol O-acyltransferase 3)
- MTTP (microsomal triglyceride transfer protein)
- P4HB (prolyl 4-hydroxylase subunit beta)
- PLB1 (phospholipase B1)
- PNLIP (pancreatic lipase)
- PNLIPRP1 (pancreatic lipase related protein 1)
- PNLIPRP2 (pancreatic lipase related protein 2 (gene/pseudogene))
- PNPLA3 (patatin like domain 3, 1-acylglycerol-3-phosphate O-acyltransferase)
- PNPLA4 (patatin like domain 4, phospholipase and triacylglycerol lipase)
- SLC27A1 (solute carrier family 27 member 1)

Gene set: TG(22:1(13Z)/18:3(6Z,9Z,12Z)/22:2(13Z,16Z))
Link: http://www.hmdb.ca/metabolites/HMDB51687
